Factor: BRD8 (bromodomain containing 8)
Species: Homo sapiens
Database: ChIP-Atlas target genes
Method: ChIP-seq peaks within 1 kb of the transcription start site, averaged over public experiments; at most 1,000 genes are listed

Genes ranked by mean peak score (1000):
KDM3B, ACBD4, SRCIN1, DHX8, CLPB, COMTD1, MTRNR2L2, AHCY, EPHB3, LSM11, LINGO1, RBM17, COXFA4L3, U2AF2, STK17A, MTRNR2L8, STAG1, ANKRD36B, SF3A3, RAPGEF1, SCAND1, ARHGAP22, RFX7, ANKRD36, TMEM170A,
DDX18, ATP5MC2, ATMIN, FBXO34, RHOF, MTERF1, COL1A1, CCR7, SCNN1G, ROM1, EML3, XXYLT1, MED23, TSEN54, FSIP2, CASKIN2, DHRS13, NRTN, METTL5, LPIN3, CHD1L, PSMD3, VPS36, COL22A1, MYO7A,
CACNB3, ANKRD36C, AP5B1, PSMD6, CHPF, BMP1, MED4, LRRC37A3, ABCA3, MIEN1, CCDC59, PTK6, ADRM1, MAPK1IP1L, MAP2, CCDC144A, TCAF2, ASB6, RBIS, KANSL1, STAG2, ZBTB39, DTWD2, TMC7, RPL26,
PDRG1, NYAP1, ZCCHC4, CLDN1, KCTD14, CDK5RAP3, SH3GL1, TP53I3, CATSPERG, LRRC59, ZNF425, ZNF398, KMT2B, SARS2, MRPS12, PARL, TMEM141, ADCK5, B9D1, TCTN3, RGPD2, RGPD1, SMARCC2, WDR38, TLCD1,
SYCP2, FAM217B, DIAPH1, ATG16L1, GFM1, TDRD7, ASNSD1, ASDURF, SNX18, R3HCC1, RILP, COG2, CNEP1R1, PPARD, POMK, INTS1, CCDC71L, C12orf57, CRYBG1, PPP6R2, LTBP2, PDZD9, DNAAF2, KAT5, CEMIP,
MAP4K5, ATL1, FLT3LG, MYRF, TMEM179B, RNF7, WNT7A, ITGB5, NOC3L, SRGAP1, RPS29, POLR3E, RAB5IF, PRKAB2, EFHD1, FITM2, PPP5C, STK10, OXTR, H2AZ2, HM13, TRAPPC3, ATP5MJ, EID2B, LGI4,
SACK1D, DAGLA, SNRPE, NDUFA6, TSLIG3C, AGFG1, GPRC5B, MRPL38, NABP2, EIF3C, BCL2L1, EHD2, NRG1, STEAP1B, CCNB3, SNRPD1, NLE1, STAM2, CCDC124, SLC33A2, FGF18, CEP70, TPR, ODR4, EIF2S1,
ATP6V1D, SUDS3, MAFB, RPL26L1, GINS4, TAP2, PHAX, GSE1, CA11, PSMC4, ABLIM3, SUGCT, PITPNM1, MPLKIP, TRPC4AP, SSBP1, POLR2C, MUS81, ALG5, RAD51D, DTX4, CD8A, PFDN4, GORASP2, TGM2,
HSD3B7, MATCAP2, RERG, RPLP0, RPL5, POU2F2, PRPF6, FAM241B, ZNF341, EPB41L4B, DMKN, ODAD1, DPEP2, NUDT8, NBN, CPED1, ANKRD39, SYT17, SULF2, SNAPC5, DNAJC11, SLC14A2, ECT2, TAGAP, PAIP1,
MAFA, SPRYD7, HNRNPH1, CDC42EP2, ATAD2B, NDUFAB1, FAM50B, IL18R1, GPR160, MISO1, RET, SEMA3B, TOX4, RAB2B, CALB2, ADPRS, SLC36A1, C1QBP, TNK2, TEX261, CDC73, ARK2N, ARL4A, OMA1, MAP7,
DAB1, ZNF839, IKZF3, HNRNPUL1, ZDHHC1, RGS9, PCDH1, MTMR6, UBE2L6, NCEH1, CEACAM1, GCLM, STX16, MGRN1, PDIA6, MZT2A, NOM1, CRBN, GRIK4, MOK, TIPARP, RARS1, TMCC2, RWDD3, RPS14,
CAB39, AP5S1, PLXNB3, FAF2, NFAM1, ERCC4, ARRDC2, TPBGL, PIEZO1, MPC1, RNF216, RRP1, PDE2A, OR2L13, NDUFS7, KCNH1, IL12A, ARL2, ABCC5, SMIM8, PCBD2, NECTIN1, RRP9, PARP3, SPEF2,
MLF2, SLC9A7, HINT3, WDR70, NOG, C20orf203, FAM133B, C1QTNF6, BPTF, WRAP53, TP53, ACSS2, AHCYL1, ZNF212, FEM1A, PAFAH2, DUSP13B, TOR2A, PKN3, SYS1, NPDC1, DNPH1, SNX17, HDAC10, EIF2B4,
DENR, DPP8, CEP120, PXN, ABT1, ZFP64, SOCS3, NR6A1, PTPRE, POLR2J3, MYCN, KLC2, C19orf12, USP15, FXYD3, SRP9, PRICKLE1, MUC1, LIMK2, GNAI2, BCAS4, SGPL1, RUFY2, EPHA4, C1orf115,
SPATA20, HDDC3, DST, BEND6, HIC1, GAA, RSAD1, MEGF8, CCDC177, SLC2A4, CPVL, XTBD1, PRR14, PRIM2, DGAT1, PRICKLE4, FRS3, COIL, CDKN2B, KIF26A, NPPC, GPN3, FAM216A, DHX34, TMEM184A,
PCDHGB7, NFATC4, ARL8B, MC5R, USH1G, PRDM8, OTOP2, ZBBX, SLCO3A1, NUS1, MAML2, KPTN, DHRS4, ZNF554, TAB1, RBM4B, LRIG2, NES, TOMM22, MAP3K5, STARD10, RNF224, TRAM1, ADCY5, GALNT14,
THEM6, NECTIN2, ZNF638, FABP6, CDH23, TBX6, ENOSF1, CFAP276, EFNB1, VARS1, CCDC175, QPCTL, MCIDAS, FLNA, MYO18A, CCDC85A, TAS1R1, SLC12A9, POLR3A, PFKFB3, NOL9, EGR2, CDC50B, RUFY4, MRPS2,
EEF2K, PIERCE1, CHCT1, LMTK2, DDX46, TTL, RPS20, AGO1, SRXN1, NHEJ1, MAN2C1, CIMIP5, C15orf40, BIRC2, NOB1, RBM45, ELK4, ADRA2A, TRRAP, TOMM6, ESCO1, FRG1, ZNF786, FCHSD2, CILK1,
ZC3H7A, TTLL4, TMEM82, STYK1, MYCL, HOXA3, FMNL3, SMPD4, RNF215, MZT2B, MYO1D, ARTN, SDK1, DNAJC22, CCDC83, ALDH1A2, EPHB1, C1R, MND1, MAPK8IP3, UTP3, STOML1, PNMT, NDUFAF4, KLHL32,
UBE3D, RASGRP1, RCC1, HEXIM1, EIF2D, ADAMTS17, PLEKHG2, EXOSC6, ZBTB45, TTC31, CHMP7, CCDC142, AAAS, ZFYVE9, RABGGTA, RAB8A, RPL36, NCBP3, MCM10, ADRA2B, ZNF843, SPTB, NDUFB7, GOT2, SCRN2,
PCOTH, MIPEP, ZZZ3, TRABD2B, TMEM260, PRAC2, NSUN4, BOLA3, LRRC37B, DEF6, CCDC6, SVIL, ADAM15, ZNF219, TCF7L1, NAE1, DNMT3B, DNAAF3, ZNF185, NME1-NME2, NME1, FAM3C, ALKBH2, WDR41, SRSF6,
HNRNPLL, ERMP1, ANXA2R, TFEB, STAT6, SLC29A3, MET, CASP8, ASCL5, LRRD1, COL27A1, CIZ1, AHCYL2, UBFD1, EARS2, WDR18, TCEA2, DIP2B, LMBRD1, ALAD, TNS2, SCAF8, NOL11, MYL5, ATP5ME,
HAUS7, CST9, IFT38, CCDC88C, TPD52L1, NCKIPSD, HNRNPDL, ENOPH1, RASD1, NUDT15, LOC101928764, EIF3G, CFAP54, ERLIN2, SEPTIN5, PDGFRA, FOXD2, SAXO1, RRAGA, ESR2, DACT3, PPP2CB, CDK9, AP3M2, USF2,
RPGR, BECN1, TIPE2, SPOCK1, GLIPR1L2, CAMTA2, RRS1, HOXC5, GTF2H2C_2, GTF2H2C, MED20, BYSL, ZBTB34, TAMM41, SMIM29, MRO, DPH7, RBM19, SPSB2, RUVBL2, GYS1, BNIP1, ATP2C1, RGPD8, RGPD5,
DOP1A, ZNF354A, SNX10, RPS3A, RPL27, PRPF18, NFE2L2, MERTK, LYRM9, FGFR4, EFNA4, CLTB, VPS37D, RAD52, TMEM44, POLR3H, PIGC, ADORA2B, ABHD14B, ABHD14A-ACY1, ABHD14A, EHD1, CIAO3, SLC30A5, SH3GLB1,
DECR1, BCL6B, AP4E1, TPM1, TMTC2, SYMPK, SELENOM, FOXA3, ZNF250, TTC7B, NT5C, IDE, FXN, ATN1, TSHR, PRAME, MGAT5B, KCNIP2, B4GALNT1, AGO2, ACTL10, ABR, TMEM95, SCAF11, RAC3,
PPP1R3B, MTF1, INSL6, ANKRD46, PPA2, PGAP3, ERBB2, DCTN1, CYCS, CNNM2, ADD2, MRPS33, FUCA1, EIF2S3, CPNE4, ARPC3, NOTUM, SLC35E4, EPHB6, RINT1, CAMLG, MEGF10, LRP10, IGFBP3, HS1BP3,
FLVCR2, ABCA2, ZNF639, PPIL4, N4BP2, CLU, PPIF, PMPCB, HLCS, GET1, CCNL1, DPY19L1, CPNE7, TINF2, ELN, ARHGEF17, SCAP, FBXL19, ZNF343, TTC39A, SERPINA1, GPER1, FCHO2, TXNDC9, PINK1,
NEMF, EIF5B, SYCE3, SNX16, ARL6IP1, UPK2, TMEM267, RAB27A, RIPOR3, PMP22, G3BP1, ELMOD2, CDC37, PRKAB1, CATSPERZ, VTA1, SIK2, NMBR, KIF1B, BAIAP2L1, POLR2J, CHD8, VPS13D, TM7SF3, NFKBIL1,
MRPL3, HSD17B14, ATP6V1G2, TGFA, MTRES1, MRPS34, JRK, EME2, CEP85, CARM1, ZNF282, TXNRD1, TMEM106C, MICB, INKA1, USP42, SAAL1, RNF14, PGBD2, ATP6V0D1, TRAF6, RAG1, PHLPP1, NRXN2, ZNF3,
VPS18, IGSF9, HEBP2, CABP1, ADORA2A, MOB3B, NSG2, NSFL1C, AMZ2, VPS4A, TACC1, PIGO, IRF9, MARCHF7, CARMIL1, NSMCE4A, ITPK1, ANKRD6, CSK, TREX1, DUSP11, CENPB, CDC25B, ANKRD31, TIMCC,
DNMT3A, PDS5B, PLK3, MIF4GD, NCBP2L, FGFBP3, DCXR, CDH24, BASP1, AADAT, TRIM45, KRT8, MICA, HOMER3, EIF3F, EFNB2, ZRANB2, OLFM1, DMTN, CPSF1, CPNE5, SHROOM1, EIF3B, SPECC1, NDUFAF6,
THBS1, PNMA6E, GAD1, BICD2, P4HA1, NOL7, MESP1, RAB12, NRN1L, GRM4, GALNT4, CYB561D1, SDCBP2, HOXB5, H4C2, GRPR, PDS5A, HBQ1, FNTB, RPP14, RHOT2, PSMD11, KCNIP3, HTD2, CORO6,
SLC35F3, KIFC1, COMT, C1QL4, REX1BD, SLC3A2, NEDD4L, FAAP20, SPMIP4, INTS15, ELOVL2, ATG101, WNT9A, VSIR, TAF1C, REPS1, TRMT112, PRDX5, LUC7L2, FMC1-LUC7L2, FMC1, B3GALNT2, UNC5CL, STEAP1, FES,
FBRS, ACCS, ABCB10, KLHDC8B, AARS2, PAGR1, CSPP1, C6orf89, USP2, INTS7, DTL, ZNF423, B4GALT4, RCC2, EGR1, BCAR3, TBX1, NUDT17, MC3R, SRD5A3, RGPD6, GLTP, ATR, TRIM46, KRTCAP2,
SRRM3, CASC3, TM7SF2, UBE4B, PARM1, JUP, SMIM5, RUSC1, RADIL, PMS2, AIMP2, RPL39L, GH1, FIS1, BAZ2A, TAFA3, MRPL34, EIF4A2, AKAP12, NME2, ADSS1, TSFM, TCF7L2, LRP5L, HROB,
TMBIM1, SPART, SLCO4C1, TSSC4, PABPC4, DDX47, BZW1, PRRC2B, DNM1, CNIH1, ABCB8, BTC, TSPAN18, DAPK2, SPOCD1, SLC25A5, YARS2, NPR1, STIM1, GDF5, EIF1AD, CWC25, BANF1, RASL11A, CHD9,
PRSS12, ISY1-RAB43, ISY1, HECTD1, EPC1, LINC02907, PBLD, HNRNPH3, GNAI1, TEDC1, METAP1, GTF2IRD2B, GOSR1, CRKL, PSMD1, NFKB2, MREG, RPL8, PCNP, KIRREL1, IPO9, FGF19, CEP135, TTC9B, PXYLP1,
ENDOG, SUOX, KDELR1, TCERG1, RHBDD1, GABPB1, FAM171A2, DHRS7, DCLRE1B, CBX4, ARID2, APP, AP4B1, TFAM, GRK2, ALDH7A1, SIK1B, SIK1, KCNA2, GLIPR1L1, GLI1, EEF1AKMT4-ECE2, EEF1AKMT4, ALG3, SGCE,
PPM1H, PEG10, PDE4A, MAPKAPK3, HCN3, EML1, LRRK1, KLHDC2, INPP5E, DENND6B, DCAF5, ARHGAP39, XYLB, THBS3, SNX19, DPYSL3, TUBB, RAB32, LPCAT4, WNT2B, SEC24B, POLR3B, MTMR4, CFAP77, RBPJL
